Organism: Homo sapiens
Source: ChEA3 tissue library, urinary
Content: genes co-expressed with the factor in samples of this tissue

Co-expressed genes (300):
ZNF525, ZNF813, ZNF600, ZNF468, ZNF808, ZNF611, ZNF816, ZNF761, ZNF702P, ZNF321P, ZNF564, ZNF765, ZNF708, IQANK1, ZNF320, GAN, TAOK1, CATSPERB, ZNF587B, ZNF264, USP6NL, ZNF549, ADAT1, CTD-2331H12.8, TULP4,
USP3, LIMD1, ZNF551, ZNF254, TRMT44, AVL9, ZNF790, ZNF253, SLC35A3, MCPH1, MTERF1, ZNF345, CHFR, ZNF154, GPATCH2L, ZNF561, ZNF701, CTD-2554C21.2, DLEU1, POLR1HASP, ZNF681, ZNF440, ZNF675, STX6, CTD-2245F17.3,
ZNF417, ZNF799, ZNF605, GDAP2, PEX13, SFT2D2, TPM3P9, ZNF845, ZNF442, RP11-226E21.4, CARD14, ZNF141, ZNF562, GTF2IP12, ZNF552, PSMD10P1, SPPL2A, ZNF470, ZNF429, IPO5P1, ZNF506, ZNF814, ZNF699, RP1-283E3.4, DIP2C-AS1,
ZNF415, ZNF252P, RCAN3, APOBEC3G, ZNF555, ZNF43, SMG1, RP11-255H23.2, ADAM20, ZDHHC20, RP11-252A24.2, SUGT1, PFN1P2, SPDYE5, TTC6, ZNF836, ZNF493, LCOR, SBF2, PGAM1P5, RP11-453N18.1, GTF2IP7, ZNF846, ARK2N, ALOX12P2,
ZNF726, TAB3, EMP2, ZNF548, ZNF587, SIDT1, ZNF623, TTPAL, MINDY2, BCLAF3, ZNF329, ZNF880, ZNF100, DTWD1, ZFP14, TMOD3, TAF1, TIMM23B, RP11-849H4.2, CA5B, RP11-1023L17.1, ZNF563, RHBDL2, BTBD7, RP11-646I6.3,
SPDYE3, TOR1AIP2, ZNF268, INO80D, VDAC1P8, ZNF615, ZNF610, ACTR3C, GPR37L1, BMS1P1, RAB22A, ESR2, RAD9B, SLC9A7, LONP2, ZNF430, ZNF20, ZNF19, RP11-551L14.4, LINC01347, ZNF91, VMAC, HCAR1, MOCS3, ZNF280D,
LNX2, ZNF969P, ZNF626, ZC3H6, ZNF107, ZNF347, TMEM236, ATOSA, RP11-515E23.1, MR1, RP11-114M5.1, AC002429.5, HMGN2P46, ZNF528, POC1B, ZNF788P, ZNF543, RSKR, RP11-705C15.2, TMEM33, CTD-2026D20.3, ZNF257, AHR, ZNF160, TMEM191C,
SLC71A3P, SGPL1, AC006116.20, RABGAP1L, SPDYE2, MPV17L, ZNF490, ZNF273, SLX4IP, RP1-168P16.3, DUXAP7, ZNF17, FSIP2, C2orf92, RP5-1021I20.4, ARIH1, CSNK1G1, PROX2, SMIM8, RP11-680E19.1, WHAMMP3, FDPSP7, RP11-75A9.3, ARAP2, PXMP4,
GUSBP2, CDKL5, NPIPB4, TPTE2P2, ZNF614, SRP72P2, ZNF578, RP3-449O17.1, ZNF891, ZNF805, SUZ12P1, UBN2, TMC7, ZNF518A, GK5, ERVFRD-1, INTS6, CDH1, ZNF630, RP11-420K14.6, RC3H1, SCIMP, RNF103, CTC-527H23.1, RP3-472M2.2,
POU5F2, PUS7L, ZNF772, CATSPER2, ZNF41, CTB-20D2.1, CFLAR, PGGT1B, ARFGEF3, TPTEP1, RP11-793H13.12, DNAL1, REL, ZNF717, UBE2W, LRRC8B, ZNF586, ZSCAN29, RGS17, ZNF619, LRRC37B, BNIP3P25, XKR5, LINC00680, MLANA,
FER1L5, PIGB, KRR1P1, NBPF1, CROCCP3, ZNF785, HERC4, PKD2L2, SPATA31G1, CCSER1, ZC3H12B, B4GALNT2, RP11-829H16.5, SERINC5, EEF2K, OMG, RP11-474L11.5, CRACR2A, MCM9, VCPIP1, SETMAR, ZNF383, GANC, HAPSTR1, SLC30A7,
ZNF568, ZNF433, MOB1A, PDE12, PCDHGA1, RP11-473O4.1, RSU1P2, ZNF736, USF3, DPY19L4, ZNF37A, ZNF486, ZNF69, NUTM2B, TANC2, C12orf76, UEVLD, TSEN2, ITPRIPL2, APOL6, DET1, ELK4, THADA, ZNF674, INSL6

Transcription factor: ZNF28 (zinc finger protein 28)
